microRNA set: AC007405.6
Species: Homo sapiens
Database: miEAA, NPInter mature

microRNAs (2):
- hsa-miR-3529-5p
- hsa-miR-370-3p
